# negative regulation of phospholipid translocation

Organism: Saccharomyces cerevisiae S288C
Source: Gene Ontology annotations
Aspect: biological process
Evidence codes: IGI genetic interaction; IMP mutant phenotype

Any process that decreases the frequency, rate or extent of the translocation, or flipping, of phospholipid molecules from one monolayer of a membrane bilayer to the opposite monolayer.

Genes annotated directly (2):
- SFK1 (Sfk1p): involved in, IGI with LEM3 PMID:29540528; IMP PMID:29540528
- YPK1 (serine/threonine protein kinase YPK1): involved in, IMP PMID:19966303

Identifier: GO:0061093
Parent terms: is a negative regulation of cellular component organization; is a regulation of phospholipid translocation; is a negative regulation of phospholipid transport
Regulates: negatively regulates phospholipid translocation
